Gene set: PMC5364060-NIHMS808256-supplement-supp table1.xlsx-ST1b-G2M Pathways Up - Genes-E2F Targets
Species: Homo sapiens
Database: Enrichr library Rummagene signatures
Study: PMC5364060
Set type: gene sets mined from supplementary tables of open-access papers
Resource: https://rummagene.com/

Labelled up (102):
BARD1, UBE2S, TMPO, H2AZ1, CDKN1A, PCNA, NUP205, KIF22, RFC2, MKI67, HMGB2, TOP2A, DIAPH3, NASP, PTTG1, BIRC5, CIT, CDC20, SYNCRIP, LIG1, MCM2, CBX5, MLH1, CSE1L, CKS1B,
HELLS, ILF3, PNN, WEE1, CHEK1, EZH2, HMGB3, MCM5, SMC4, KIF2C, TP53, CDCA8, POLE, PLK1, MAD2L1, AURKB, CDKN3, UBE2T, ING3, SMC1A, MELK, CTCF, KIF4A, PRPS1, NUP153,
RACGAP1, DNMT1, TIMELESS, SLBP, LYAR, AURKA, NOLC1, CCNB2, PRKDC, ATAD2, DONSON, IPO7, STMN1, PPP1R8, TFRC, RNASEH2A, CDKN2C, MSH2, RAD51AP1, SUV39H1, CTPS1, RFC3, PTTG2, MCM6, GSPT1,
POLE4, RAD21, STAG1, EED, PTTG3P, LMNB1, NCAPD2, RAD1, BUB1B, POLD3, TACC3, CDKN1B, RRM2, BRMS1L, CDC25B, CDCA3, HMMR, H2AX, GINS1, TCF19, KIF4B, KPNA2, SPAG5, TRIP13, CNOT9,
MCM7, CKS2
